# GO0003300 cardiac muscle hypertrophy

Organism: Homo sapiens
Source: miEAA, miRWalk GO mature

microRNAs (1):
hsa-miR-26a-5p
